Gene set: Autistic Disorder
Species: Homo sapiens
Database: Harmonizome dataset HuGE Navigator Gene-Phenotype Associations
Description: An autism spectrum disorder that is characterized by symptoms across all three symptom domains (communication, social, restricted repetitive interests and behaviors), delayed language development, and symptom onset prior to age 3 years. (Human Disease Ontology, DOID_12849)
Set type: phenotype
Association: gene-phenotype associations by automated GWAS curation
Measurement: genetic association by text-mining

Genes (468):
AANAT, ABAT, ABCA13, ABCA7, ABCB1, ADA, ADCY1, ADH1A, ADH1B, ADH1C, ADH4, ADH5, ADH6, ADH7, ADORA2A, ADRA1B, ADRA2A, ADRB2, AFF2, AGAP1, AGRN, AGRP, AHI1, ALDH3A1, ALDOA,
AMT, APAF1, APBA2, APC, APOE, AR, ARC, ARNT2, ARX, ASIC2, ASMT, ASTN2, ATP10A, ATP2B2, ATP6V0C, AUTS1, AVPR1A, AVPR1B, BCL2, BDNF, BHMT, C4B, CACNA1G, CACNA1H, CADPS2,
CALCRL, CAMK2B, CARTPT, CASK, CASP3, CASP9, CBS, CCDC148, CCK, CD38, CDH10, CDH9, CDK14, CDK5, CDKL4, CGA, CHMP2B, CHRM5, CHRNA4, CHRNA7, CLOCK, CNR1, CNR2, CNTN4, CNTN5,
CNTNAP2, COBL, COL11A1, COMT, CPA2, CPLX2, CRK, CRKL, CSNK1E, CSRNP3, CUX2, CYP11A1, CYP11B1, CYP17A1, CYP19A1, CYP1A1, CYP1B1, CYP21A2, CYP2D6, CYP3A4, CYP7A1, DAB1, DAO, DAOA, DBH,
DCLK2, DCX, DDC, DHCR7, DISC1, DLG2, DLGAP2, DLX1, DLX2, DNAAF4, DOC2A, DOCK3, DOCK4, DPP10, DRD1, DRD2, DRD3, DRD4, DRD5, DRG1, EGF, EIF1AY, EIF4E, EN2, ERBB4,
ESR1, ESR2, FABP3, FABP5, FABP7, FAM120C, FAM43A, FAN1, FASTK, FEZF1, FGA, FIGNL1, FMNL2, FMR1, FOLH1, FOLR2, FOSB, FOXO1, FOXP2, FSHB, FYN, GABRA1, GABRA2, GABRA3, GABRA4,
GABRA5, GABRA6, GABRB3, GABRG1, GABRG3, GAD1, GAD2, GCH1, GCHFR, GHRL, GHSR, GLO1, GPX1, GRIA3, GRIK2, GRIK3, GRIN2A, GRIP1, GRM1, GRM5, GRM7, GRM8, GRPR, GSTM1, GSTP1,
HCRT, HCRTR1, HCRTR2, HEPACAM, HES1, HES6, HFE, HGF, HIRIP3, HLA-A, HLA-B, HLA-DRB1, HOMER1, HOXA1, HOXB@, HOXD11, HOXD12, HOXD13, HOXD@, HRAS, HSD11B1, HSD17B2, HSD17B3, HSD17B4, HTR1A,
HTR1B, HTR1D, HTR1E, HTR2A, HTR2B, HTR2C, HTR3A, HTR3B, HTR3C, HTR4, HTR5A, HTR6, HTR7, IGF1, IGF2, IL1RAPL1, IL1RN, IMMP2L, ING3, INPP1, ITGA4, ITGB3, KCND2, KCNJ3, KCNN3,
KIR2DS1, KIR2DS4, KIR2DS5, KIR3DS1, LAMB1, LAMB4, LASP1, LEP, LEPR, LHB, LHCGR, LHFPL3, LINC01550, LMX1B, LRP8, LSG1, MACROD2, MACROH2A1, MAOA, MAOB, MAP2K1, MAP2K2, MAPK3, MAPT, MARK1,
MAZ, MBD5, MBD6, MC3R, MC4R, MCHR1, MCM7, MDGA2, MECP2, MED12, MET, MFSD6, MIR21, MIR431, MOG, MRTFB, MT1A, MTF1, MTHFR, MTNR1A, MTNR1B, MTR, MTRR, MUC1, MYO1D,
NDEL1, NDN, NDUFA5, NEDD4, NEUROG1, NF1, NFIL3, NGF, NGFR, NKX2-5, NLGN1, NLGN3, NLGN4X, NLGN4Y, NLRP3, NOS1, NOS2, NOSTRIN, NPAS2, NPTX2, NPY, NPY1R, NPY2R, NPY5R, NR2E1,
NR4A2, NRCAM, NRG1, NRP2, NRXN1, NSD1, NTF3, NTF4, NTRK1, NTRK2, NTRK3, OMG, OPRD1, OPRK1, OPRL1, OPRM1, OSBPL6, OXT, OXTR, PAFAH1B1, PAH, PAX6, PCBD1, PCDHA@, PDZK1,
PER1, PER2, PEX7, PHF8, PIK3CA, PIK3CG, PIK3R1, PITX1, PITX3, PLD5, PNOC, POMC, POMGNT1, PON1, POR, POU6F2, PPIG, PPP1R1B, PPP4C, PRKCB, PRL, PRLR, PRODH, PTEN, PTGIR,
PTGS2, PTK2, PTPRN2, PTPRZ1, PTS, PYY, QDPR, RAF1, RAPGEF4, RARA, RARB, RARG, RASGRP1, RELN, RETN, RFC1, RIMS3, ROBO3, ROBO4, RPL10, RXRA, RXRB, RXRG, RYR3, SCG5,
SCN2A, SCP2, SEMA5A, SERPINE1, SETBP1, SETDB1, SETDB2, SEZ6L2, SFT2D1, SHANK1, SHANK3, SHBG, SHMT1, SLC12A6, SLC13A1, SLC19A1, SLC1A1, SLC1A3, SLC25A12, SLC25A13, SLC30A4, SLC6A1, SLC6A14, SLC6A2, SLC6A3,
SLC6A4, SLC6A8, SLC7A5, SMO, SNAP25, SND1, SNRPN, SORCS1, SORCS3, SPON1, SPR, SRC, SRD5A1, SRD5A2, ST7, ST8SIA2, STK38, STK39, STS, STX1A, SULT2A1, SYNE1, SYNGAP1, TAC1, TAF1C,
TAOK2, TAS2R1, TBL1Y, TBR1, TBX1, TCN2, TFPI, TGFB1, TH, TMEM100, TNF, TPH1, TPH2, TRIM32, TRPV1, TSC1, TSC2, TSPAN12, TSPAN7, TSPO, TSPOAP1, TUB, TYR, UBE2A, UBE2H,
UBE3A, UBL5, UPP2, VEGFA, VGF, VIPR1, VLDLR, VPS13B, VWA8, WFS1, WNK3, WNT2, XIRP2, YWHAB, YWHAZ, ZBBX, ZMYND11, ZNF385B
